positive regulation of triglyceride storage
Rattus norvegicus, Gene Ontology annotations

Any process that increases the rate, frequency or extent of sequestering of triglyceride. Triglyceride sequestration is the process of binding or confining any triester of glycerol such that it is separated from other components of a biological system.

Identifier: GO:0010890
Synonyms: positive regulation of sequestering of triacylglycerol; positive regulation of sequestering of triglyceride; positive regulation of triglyceride sequestration
Parent terms: is a positive regulation of lipid storage; is a regulation of triglyceride storage
Regulates: positively regulates triglyceride storage
Aspect: biological process
Evidence codes: IBA biological aspect of ancestor; IDA direct assay; IEA electronic annotation; ISO sequence orthology

Genes annotated directly (2):
- ENSRNOG00000070329: involved in, IEA
- Plin5 (perilipin 5): involved in, IDA PMID:23353597; IBA; IEA; ISO
